GO term: ATP transport
Species: Macaca mulatta
Database: Gene Ontology annotations
Description: The directed movement of ATP, adenosine triphosphate, into, out of or within a cell, or between cells, by means of some agent such as a transporter or pore.
Identifier: GO:0015867
Parent terms: is a purine ribonucleotide transport; is a adenine nucleotide transport
Child terms with annotated genes: ATP export (5); mitochondrial ATP transmembrane transport (8)
Aspect: biological process
Evidence codes: IBA biological aspect of ancestor; IEA electronic annotation

Genes annotated directly (1):
- SLC17A9 (solute carrier family 17 member 9): involved in, IBA

Genes annotated directly: involved in, IEA (11):
- PANX1 (pannexin 1)
- SLC25A17 (solute carrier family 25 member 17)
- SLC25A24 (solute carrier family 25 member 24)
- ABCC6 (ATP binding cassette subfamily C member 6)
- CALHM1 (calcium homeostasis modulator 1)
- SLC25A42 (solute carrier family 25 member 42)
- SLC25A25 (solute carrier family 25 member 25)
- SLC25A41 (solute carrier family 25 member 41)
- SLC25A23 (solute carrier family 25 member 23)
- LOC695041 (mitochondrial adenyl nucleotide antiporter SLC25A24-like)
- CALHM3 (calcium homeostasis modulator 3)

Further genes annotated to more specific terms (7):
ANKH, CALHM2, LOC719811, SLC25A31, SLC25A4, SLC25A43, SLC25A5
